Organism: Macaca mulatta
Source: Gene Ontology annotations
Aspect: cellular component
Evidence codes: IBA biological aspect of ancestor; IEA electronic annotation

Genes annotated directly (1):
- LRPAP1 (LDL receptor related protein associated protein 1): located in, IEA | is active in, IBA

GO term: rough endoplasmic reticulum lumen
The volume enclosed by the membranes of the rough endoplasmic reticulum.
Identifier: GO:0048237
Synonyms: RER lumen; rough ER lumen
Parent terms: is a endoplasmic reticulum lumen; part of rough endoplasmic reticulum
